Organism: Rattus norvegicus
Source: Gene Ontology annotations
Aspect: cellular component
Evidence codes: ISO sequence orthology

Genes annotated directly (3):
- Vamp1 (vesicle-associated membrane protein 1): located in, ISO
- Cd177 (CD177 molecule): located in, ISO
- Slc11a1 (solute carrier family 11 member 1): located in, ISO

GO term: tertiary granule membrane
The lipid bilayer surrounding a tertiary granule.
Identifier: GO:0070821
Parent terms: is a secretory granule membrane; part of tertiary granule
